Organism: Homo sapiens
Source: Harmonizome dataset GO Biological Process Annotations 2025
Set type: biological process
Association: gene-biological process associations from curated gene annotations
Measurement: association by literature curation

Genes (36):
- CHRD (chordin)
- FGF23 (fibroblast growth factor 23)
- TWIST2 (twist family bHLH transcription factor 2)
- LRP5 (LDL receptor related protein 5)
- GREM1 (gremlin 1, DAN family BMP antagonist)
- NBR1 (NBR1 autophagy cargo receptor)
- TWIST1 (twist family bHLH transcription factor 1)
- ERFE (erythroferrone)
- SKI (SKI proto-oncogene)
- RIOX1 (ribosomal oxygenase 1)
- TNN (tenascin N)
- LIMD1 (LIM domain containing 1)
- SMAD6 (SMAD family member 6)
- NOG (noggin)
- TNFAIP6 (TNF alpha induced protein 6)
- NOCT (nocturnin)
- HDAC7 (histone deacetylase 7)
- TRPM4 (transient receptor potential cation channel subfamily M member 4)
- SOX9 (SRY-box transcription factor 9)
- CITED1 (Cbp/p300 interacting transactivator with ED-rich tail 1)
- RANBP3L (RAN binding protein 3 like)
- BAMBI (BMP and activin membrane bound inhibitor)
- PTCH1 (patched 1)
- TMEM53 (transmembrane protein 53)
- GSK3B (glycogen synthase kinase 3 beta)
- PPARG (peroxisome proliferator activated receptor gamma)
- MEN1 (menin 1)
- CDK6 (cyclin dependent kinase 6)
- RORB (RAR related orphan receptor B)
- TMEM64 (transmembrane protein 64)
- NOTCH1 (notch receptor 1)
- CRIM1 (cysteine rich transmembrane BMP regulator 1)
- IPO7 (importin 7)
- SUFU (SUFU negative regulator of hedgehog signaling)
- PTEN (phosphatase and tensin homolog)
- SEMA4D (semaphorin 4D)

Set: negative regulation of osteoblast differentiation
Any process that stops, prevents, or reduces the frequency, rate or extent of osteoblast differentiation. (Gene Ontology, GO_0045668)
Link: http://amigo.geneontology.org/amigo/term/GO:0045668
